protein localization to cell junction
Canis lupus familiaris, Gene Ontology annotations

A process in which a protein is transported to, or maintained in, a location within a cell junction.

Identifier: GO:1902414
Synonyms: protein localisation in cell junction; protein localisation to cell junction; protein localization in cell junction
Parent terms: is a intracellular protein localization
Child terms with annotated genes: protein localization to synapse (43); protein localization to cell-cell junction (11)
Aspect: biological process
Evidence codes: IEA electronic annotation

Genes annotated directly (3):
- HEG1 (heart development protein with EGF like domains 1): involved in, IEA
- JAM3 (junctional adhesion molecule 3): involved in, IEA
- NECTIN1 (nectin cell adhesion molecule 1): involved in, IEA

Further genes annotated to more specific terms (54):
A0A8I3PXP0 ARHGAP44 ARHGEF18 BSN C1QL2 C1QL3 CACNG2 CACNG3 CDH5 CGNL1 CNIH3 DAG1 DLG1 DLG3 DLG4 DSP ERBB4 ERBIN EXOC4 GRIP1 GRIP2 GRIPAP1 HEPACAM HSPB1 ILDR1
JAK1 LGI1 LHFPL4 LRRC1 LRRC7 LSR NETO1 NETO2 NLGN1 NLGN2 NPHS1 NRXN2 NRXN3 PCLO RAB11A RAPSN RIC1 SCRIB SHANK1 STAU1 STAU2 STX1B STX3 TAX1BP3 TJP1
TJP2 TJP3 VWC2 ZDHHC12
